# lipopolysaccharide receptor complex

Organism: Homo sapiens
Source: Gene Ontology annotations
Aspect: cellular component
Evidence codes: IBA biological aspect of ancestor; IDA direct assay; IEA electronic annotation

A multiprotein complex that consists of at least three proteins, CD14, TLR4, and MD-2, each of which is glycosylated and which functions as a lipopolysaccharide (LPS) receptor that primes the innate immune response against bacterial pathogens.

Genes annotated directly (5):
- CD14 (CD14 molecule): part of, IDA PMID:11274165; IBA
- HSPD1 (heat shock protein family D (Hsp60) member 1): part of, IDA PMID:17164250
- LY96 (lymphocyte antigen 96): part of, IDA PMID:11274165; IDA PMID:19252480; IBA; IEA
- TLR4 (toll like receptor 4): part of, IDA PMID:11274165; IDA PMID:19252480; IBA
- TRIL (TLR4 interactor with leucine rich repeats): part of, IDA PMID:19710467; IBA

Identifier: GO:0046696
Synonyms: LPS receptor complex
Parent terms: is a signaling receptor complex; is a membrane protein complex
